# protein insertion into mitochondrial inner membrane

Organism: Homo sapiens
Source: Harmonizome dataset GO Biological Process Annotations 2023
Set type: biological process
Association: gene-biological process associations from curated gene annotations
Measurement: association by literature curation

The process comprising the import of proteins into the mitochondrion from outside the organelle and their insertion into the mitochondrial inner membrane. The translocase of the outer membrane complex mediates the passage of these proteins across the outer membrane, after which they are guided by either of two inner membrane translocase complexes into their final destination in the inner membrane. (Gene Ontology, GO_0045039)

Genes (13):
- AGK (acylglycerol kinase)
- NDUFA13 (NADH:ubiquinone oxidoreductase subunit A13)
- ROMO1 (reactive oxygen species modulator 1)
- TIMM10 (translocase of inner mitochondrial membrane 10)
- TIMM10B (translocase of inner mitochondrial membrane 10B)
- TIMM13 (translocase of inner mitochondrial membrane 13)
- TIMM22 (translocase of inner mitochondrial membrane 22)
- TIMM29 (translocase of inner mitochondrial membrane 29)
- TIMM8A (translocase of inner mitochondrial membrane 8A)
- TIMM8B (translocase of inner mitochondrial membrane 8 homolog B)
- TIMM9 (translocase of inner mitochondrial membrane 9)
- TOMM70 (translocase of outer mitochondrial membrane 70)
- TRMT10B (tRNA methyltransferase 10B)

Link: http://amigo.geneontology.org/amigo/term/GO_0045039
